BLOOD MODULE 2 5 UNDETERMINED
Homo sapiens, SignatureDB (Staudt laboratory)

Genes (250):
- ACAP2
- ACRV1
- ACTL6A
- ACTN2
- ADAD1
- ADAM21
- ADAMTS9
- ADAMTSL3
- GRK2
- AGTR1
- AKAP6
- ANXA8L1
- AP4E1
- ART1
- ASH1L
- ATG13
- ATP6V1D
- BAIAP2
- BICC1
- BTRC
- KIAA1549L
- FAM217A
- CPED1
- CA1
- CAPN2
- CAPN5
- CCT8
- CD40
- CD80
- CDH10
- CDKN2B-AS1
- CHRNA5
- CHRNB3
- CHST4
- CIDEC
- CLCN5
- CLDN10
- CLSPN
- COL4A3
- COLEC12
- COX6A2
- CPA2
- CRCP
- CSN2
- CSRNP1
- CTAGE1
- CTNNA1
- CTSE
- CUL3
- CXCL12
- CYB561
- CYLC1
- CYLC2
- CYP11B1
- CYP2A6
- CYP2C9
- DACT3
- DKK1
- DLG3
- DMWD
- DNAH7
- DOCK1
- DRD5
- DSTYK
- DTNA
- DYRK1A
- EFHC2
- EIF3K
- ELSPBP1
- ERAP1
- ERBB3
- ERCC6
- EXPH5
- ENTREP1
- FANCC
- FBLN1
- FETUB
- FLRT3
- FMO4
- FOXF2
- FXYD3
- FZD3
- G6PC2
- GABRR1
- GABRR2
- GAL
- GAS6
- GNAO1
- GNL1
- GREB1L
- GRM6
- GSTT1
- H19
- H2AX
- HAVCR1
- HEY1
- HFE
- H4C4
- HOXB5
- HRH4
- HUNK
- IFNA16
- IFNA5
- IGHA1
- IKZF4
- IL1RAPL1
- IL4R
- INHBC
- ITIH2
- KCNH7
- KCNMB4
- KIAA0485
- KRT2
- KRTAP4-9
- LARP7
- LGALS14
- LHX3
- LOC100128361
- LOC100130051
- LOC100240734
- LOC100272228
- LOC100506012
- LOC389906
- LOC730227
- LOC93444
- LINC00312
- PLPPR4
- LRGUK
- MAPK10
- MASP2
- MBD2
- MBD5
- MEG3
- MEX3D
- MFAP5
- MINK1
- MLPH
- MMP14
- MUC3A
- MVK
- MYBPC1
- MYH10
- MYL5
- MYO15A
- MYO1A
- MYO1C
- MYO5B
- MYO5C
- N4BP3
- NDP
- NEK1
- NEUROD2
- NR4A3
- NT5C1B
- NTRK2
- NXN
- OR10C1
- OR1D2
- OR2B2
- OR2C1
- OSMR
- P2RY4
- PAX8
- CFAP221
- PDE1C
- PDPR
- PDXDC1
- PGLYRP4
- PIP5K1B
- POU4F1
- PPP1R14D
- PPP3CC
- PRDX3
- PRRX1
- PRSS22
- RAB36
- RALGAPB
- RBM26
- RHOBTB3
- ROCK2
- RRBP1
- RYR3
- SAA4
- SCAMP1
- SCAMP5
- SCLY
- SCN10A
- SDC2
- SEC61A2
- SEMA3C
- SERPINB13
- SFN
- SH3GL3
- SHANK2
- SIGLEC6
- SIKE1
- SIRT3
- SLC1A7
- SLC22A14
- SLC23A2
- SLC23A3
- SLC30A8
- SLC4A4
- SLC9A2
- SLCO1A2
- SLCO1C1
- SNX13
- SOCS6
- SPON1
- SPRY1
- SPTLC2
- SRPX
- SRSF12
- STRN
- SVEP1
- SYBU
- SYDE1
- SYN2
- TAAR2
- TAS2R16
- TAS2R9
- TBX6
- TCF20
- TCF7L1
- THBS1
- THNSL2
- THSD4
- TJP1
- FAABTP
- TMPRSS15
- TMSB15A
- TNFSF9
- TP53TG3
- TP63
- TRAJ17
- TRIL
- TRIM45
- RO60
- UBE2D4
- UGT1A1
- UNC5B
- VLDLR
- WNT6
- WTAP
- WWOX
- ZMYND8
- ZNF197
- ZNF419
- ZNF548
- ZNF606
